Organism: Macaca mulatta
Source: Gene Ontology annotations
Aspect: molecular function
Evidence codes: IEA electronic annotation

Genes annotated directly (2):
- FN3KRP (fructosamine 3 kinase related protein): enables, IEA
- FN3K (fructosamine 3 kinase): enables, IEA

GO term: protein-ribulosamine 3-kinase activity
Catalysis of the reaction: ATP + a [protein]-N6-D-ribulosyl-L-lysine = ADP + a [protein]-N6-(3-O-phospho-D-ribulosyl)-L-lysine.
Identifier: GO:0102193
Parent terms: is a phosphotransferase activity, alcohol group as acceptor; is a catalytic activity, acting on a protein
